# Atopic Eczema/Dermatitis (Non-Specific)

Organism: Homo sapiens
Source: Harmonizome dataset DisGeNET Gene-Disease Associations
Set type: disease
Association: gene-disease associations curated from genetic association studies
Measurement: genetic association by data aggregation from genome-wide association and other genetic association studies

Genes (10):
- CCL2 (C-C motif chemokine ligand 2)
- FLG (filaggrin)
- HMGB1 (high mobility group box 1)
- IFNG (interferon gamma)
- IL33 (interleukin 33)
- IL4 (interleukin 4)
- KATNAL1 (katanin catalytic subunit A1 like 1)
- PDE4A (phosphodiesterase 4A)
- RGS7BP (regulator of G protein signaling 7 binding protein)
- S100A1 (S100 calcium binding protein A1)

Link: https://www.disgenet.org/browser/0/1/0/C0497391
